Organism: Mus musculus
Source: Gene Ontology annotations
Aspect: biological process
Evidence codes: IDA direct assay; IEA electronic annotation; IMP mutant phenotype; ISO sequence orthology

Genes annotated directly (7):
- Fgf2 (fibroblast growth factor 2): involved in, IMP PMID:12843296
- Msi2 (musashi RNA-binding protein 2): involved in, IMP PMID:12407178
- Ptprc (protein tyrosine phosphatase receptor type C): involved in, IEA; ISO
- Setd2 (SET domain containing 2): acts upstream of or within, IMP PMID:20133625
- Shh (sonic hedgehog signaling molecule): involved in, IMP PMID:12843296
- Wnt7a (WNT family member 7A): involved in, IEA; ISO
- Wnt7b (WNT family member 7B): involved in, IDA PMID:12843296

Further genes annotated to more specific terms (70):
- Acvr1 (activin A receptor, type 1)
- Aldh1a2 (aldehyde dehydrogenase family 1, subfamily A2)
- Ankrd11 (ankyrin repeat domain 11)
- Arb2a (ARB2 cotranscriptional regulator A)
- Bmpr1a (bone morphogenetic protein receptor, type 1A)
- Cdc42 (cell division cycle 42)
- Cdh2 (cadherin 2)
- Cfl1 (cofilin 1, non-muscle)
- Cited2 (Cbp/p300-interacting transactivator, with Glu/Asp-rich carboxy-terminal domain, 2)
- Coro1c (coronin, actin binding protein 1C)
- Cyp26a1 (cytochrome P450, family 26, subfamily a, polypeptide 1)
- Cyp26c1 (cytochrome P450, family 26, subfamily c, polypeptide 1)
- Dicer1 (dicer 1, ribonuclease type III)
- Edn1 (endothelin 1)
- Edn3 (endothelin 3)
- Ednra (endothelin receptor type A)
- Ednrb (endothelin receptor type B)
- Efnb1 (ephrin B1)
- Erbb4 (erb-b2 receptor tyrosine kinase 4)
- Fgf15 (fibroblast growth factor 15)
- Fn1 (fibronectin 1)
- Folr1 (folate receptor alpha)
- Foxc1 (forkhead box C1)
- Foxc2 (forkhead box C2)
- Gbx2 (gastrulation brain homeobox 2)
- Gdnf (glial cell line derived neurotrophic factor)
- Gfap (glial fibrillary acidic protein)
- Hand2 (heart and neural crest derivatives expressed 2)
- Hes1 (hes family bHLH transcription factor 1)
- Hif1a (hypoxia inducible factor 1, alpha subunit)
- Htr2b (5-hydroxytryptamine (serotonin) receptor 2B)
- Isl1 (ISL1 transcription factor, LIM/homeodomain)
- Jag1 (jagged 1)
- Kbtbd8 (kelch repeat and BTB (POZ) domain containing 8)
- Kitl (kit ligand)
- Klhl12 (kelch-like 12)
- Lama5 (laminin, alpha 5)
- Mapk1 (mitogen-activated protein kinase 1)
- Mapk3 (mitogen-activated protein kinase 3)
- Mir452 (microRNA 452)
- Nolc1 (nucleolar and coiled-body phosphoprotein 1)
- Nrp1 (neuropilin 1)
- Nrp2 (neuropilin 2)
- Nrtn (neurturin)
- Ovol2 (ovo like zinc finger 2)
- Pax3 (paired box 3)
- Pax6 (paired box 6)
- Pdcd6 (programmed cell death 6)
- Pef1 (penta-EF hand domain containing 1)
- Phactr4 (phosphatase and actin regulator 4)
- Phox2b (paired-like homeobox 2b)
- Pitx2 (paired-like homeodomain transcription factor 2)
- Radil (Ras association and DIL domains)
- Rdh10 (retinol dehydrogenase 10 (all-trans))
- Ret (ret proto-oncogene)
- Sema3a (sema domain, immunoglobulin domain (Ig), short basic domain, secreted, (semaphorin) 3A)
- Sema3c (sema domain, immunoglobulin domain (Ig), short basic domain, secreted, (semaphorin) 3C)
- Sema3d (sema domain, immunoglobulin domain (Ig), short basic domain, secreted, (semaphorin) 3D)
- Sema3f (sema domain, immunoglobulin domain (Ig), short basic domain, secreted, (semaphorin) 3F)
- Smo (smoothened, frizzled class receptor)
- Snai2 (snail family zinc finger 2)
- Sox10 (SRY (sex determining region Y)-box 10)
- Sox8 (SRY (sex determining region Y)-box 8)
- Sox9 (SRY (sex determining region Y)-box 9)
- Tapt1 (transmembrane anterior posterior transformation 1)
- Tbx1 (T-box 1)
- Tcof1 (treacle ribosome biogenesis factor 1)
- Tfap2a (transcription factor AP-2, alpha)
- Twist1 (twist basic helix-loop-helix transcription factor 1)
- Zeb2 (zinc finger E-box binding homeobox 2)

GO term: stem cell development
The process whose specific outcome is the progression of the stem cell over time, from its formation to the mature structure. Cell development does not include the steps involved in committing a cell to its specific fate.
Identifier: GO:0048864
Parent terms: is a cell development; part of stem cell differentiation
Child terms with annotated genes: neural crest cell development (71)
